ZBTB20-AS1
Homo sapiens, miEAA, NPInter mature

microRNAs (3):
hsa-miR-205-5p, hsa-miR-489-3p, hsa-miR-27b-3p
